microRNA set: GO0004860 protein kinase inhibitor activity
Species: Mus musculus
Database: miEAA, miRWalk GO mature

microRNAs (28):
mmu-miR-291b-3p mmu-miR-9-5p mmu-let-7b-5p mmu-miR-223-3p mmu-miR-30e-5p mmu-miR-294-3p mmu-miR-136-5p mmu-miR-362-5p mmu-miR-106b-5p mmu-miR-301b-3p mmu-miR-17-5p mmu-miR-340-5p mmu-miR-93-5p mmu-miR-26a-5p mmu-miR-425-5p mmu-miR-297a-5p mmu-miR-291a-3p mmu-miR-302d-3p mmu-miR-295-3p mmu-miR-541-5p mmu-miR-758-3p mmu-miR-7b-5p mmu-miR-181a-5p mmu-miR-503-5p mmu-miR-19b-3p
mmu-miR-149-5p mmu-miR-324-3p mmu-miR-34b-5p
